Organism: Homo sapiens
Source: miEAA, TransmiR Transcription factors precursor

microRNAs (703):
hsa-mir-6848, hsa-mir-940, hsa-mir-19b-1, hsa-mir-4744, hsa-mir-6743, hsa-mir-4308, hsa-mir-6810, hsa-mir-3651, hsa-mir-12125, hsa-mir-6890, hsa-mir-569, hsa-mir-378d-2, hsa-mir-4730, hsa-mir-6719, hsa-mir-1293, hsa-mir-4441, hsa-mir-608, hsa-mir-6508, hsa-mir-4470, hsa-mir-6746, hsa-mir-609, hsa-mir-4536-1, hsa-mir-3194, hsa-mir-6869, hsa-mir-6737,
hsa-mir-6732, hsa-mir-5697, hsa-mir-6851, hsa-mir-484, hsa-mir-588, hsa-mir-6770-1, hsa-mir-218-2, hsa-mir-6876, hsa-mir-3180-4, hsa-mir-3165, hsa-mir-5090, hsa-mir-7113, hsa-mir-621, hsa-mir-32, hsa-mir-8082, hsa-mir-6819, hsa-mir-5047, hsa-mir-106b, hsa-mir-6505, hsa-mir-3671, hsa-mir-6132, hsa-mir-5088, hsa-mir-3928, hsa-mir-99a, hsa-mir-7106,
hsa-mir-548t, hsa-mir-6878, hsa-mir-5706, hsa-mir-6816, hsa-mir-4782, hsa-mir-6873, hsa-mir-6831, hsa-mir-374b, hsa-mir-3162, hsa-mir-3605, hsa-mir-27b, hsa-mir-941-1, hsa-mir-555, hsa-mir-6847, hsa-mir-6800, hsa-mir-548v, hsa-mir-6754, hsa-mir-4641, hsa-mir-212, hsa-mir-4519, hsa-mir-4538, hsa-mir-4315-2, hsa-mir-4754, hsa-mir-7109, hsa-mir-3158-1,
hsa-mir-1908, hsa-mir-210, hsa-mir-1255b-2, hsa-mir-92b, hsa-mir-4690, hsa-mir-548c, hsa-mir-1225, hsa-mir-3662, hsa-mir-6801, hsa-mir-6726, hsa-mir-5087, hsa-mir-6879, hsa-mir-6865, hsa-mir-139, hsa-mir-499b, hsa-mir-191, hsa-mir-7-1, hsa-mir-4455, hsa-mir-3916, hsa-mir-548e, hsa-mir-6822, hsa-mir-6512, hsa-mir-4534, hsa-mir-3180-5, hsa-let-7i,
hsa-mir-548aa-2, hsa-mir-1302-10, hsa-mir-4458, hsa-mir-6747, hsa-mir-4485, hsa-mir-3140, hsa-mir-6833, hsa-mir-8072, hsa-mir-4523, hsa-mir-6874, hsa-mir-4444-1, hsa-mir-4647, hsa-mir-640, hsa-mir-2276, hsa-mir-6844, hsa-mir-548u, hsa-mir-5089, hsa-mir-18a, hsa-mir-23b, hsa-mir-199a-1, hsa-mir-624, hsa-mir-3146, hsa-mir-6836, hsa-mir-1843, hsa-mir-4766,
hsa-mir-6748, hsa-mir-4665, hsa-mir-4795, hsa-mir-361, hsa-mir-7856, hsa-mir-4673, hsa-mir-12122, hsa-mir-6820, hsa-mir-7705, hsa-mir-6716, hsa-mir-632, hsa-mir-1307, hsa-mir-6877, hsa-mir-616, hsa-mir-4655, hsa-mir-6772, hsa-mir-6784, hsa-mir-4296, hsa-mir-3064, hsa-mir-4748, hsa-mir-4729, hsa-mir-4449, hsa-mir-4453, hsa-mir-550a-3, hsa-mir-5690,
hsa-mir-6894, hsa-mir-9851, hsa-mir-1181, hsa-mir-3939, hsa-mir-6803, hsa-mir-6790, hsa-mir-7974, hsa-mir-3199-2, hsa-mir-548d-1, hsa-mir-6826, hsa-mir-6839, hsa-mir-30e, hsa-mir-499a, hsa-mir-550a-1, hsa-mir-1914, hsa-mir-33b, hsa-mir-11401, hsa-mir-3917, hsa-mir-4440, hsa-mir-3198-2, hsa-mir-4507, hsa-mir-3973, hsa-mir-1243, hsa-mir-101-2, hsa-mir-6861,
hsa-mir-663a, hsa-mir-3619, hsa-mir-4638, hsa-mir-148a, hsa-mir-4794, hsa-mir-6852, hsa-mir-664b, hsa-mir-6840, hsa-mir-4747, hsa-mir-3193, hsa-mir-193a, hsa-mir-6759, hsa-mir-4658, hsa-mir-6734, hsa-mir-548h-2, hsa-mir-4743, hsa-mir-597, hsa-mir-1180, hsa-mir-1224, hsa-mir-4674, hsa-mir-6728, hsa-mir-8055, hsa-mir-3649, hsa-mir-4728, hsa-mir-648,
hsa-mir-6501, hsa-mir-130b, hsa-mir-3646, hsa-mir-30d, hsa-mir-7851, hsa-mir-4727, hsa-mir-3680-2, hsa-mir-4520-2, hsa-mir-6821, hsa-mir-1827, hsa-mir-30c-1, hsa-mir-545, hsa-mir-7854, hsa-mir-5189, hsa-mir-4489, hsa-mir-5192, hsa-mir-365a, hsa-mir-4660, hsa-mir-6515, hsa-mir-3691, hsa-mir-29b-2, hsa-mir-6846, hsa-mir-7111, hsa-mir-5585, hsa-mir-6745,
hsa-mir-6871, hsa-mir-1301, hsa-mir-571, hsa-mir-1302-3, hsa-let-7c, hsa-mir-636, hsa-mir-671, hsa-mir-1244-1, hsa-mir-92a-1, hsa-mir-3164, hsa-mir-760, hsa-mir-6855, hsa-mir-4537, hsa-mir-12114, hsa-mir-3614, hsa-mir-4803, hsa-mir-132, hsa-mir-6762, hsa-mir-6868, hsa-mir-3913-1, hsa-mir-1304, hsa-mir-3122, hsa-mir-3667, hsa-mir-4422, hsa-mir-378j,
hsa-mir-4723, hsa-mir-4667, hsa-mir-374a, hsa-mir-6721, hsa-mir-320a, hsa-mir-6798, hsa-mir-1183, hsa-mir-630, hsa-mir-1206, hsa-mir-3648-2, hsa-mir-6854, hsa-mir-2278, hsa-mir-4646, hsa-mir-3654, hsa-mir-7847, hsa-mir-6843, hsa-mir-4775, hsa-mir-4757, hsa-mir-6516, hsa-mir-3180-2, hsa-mir-4771-2, hsa-mir-5588, hsa-mir-3913-2, hsa-mir-3115, hsa-mir-4258,
hsa-mir-29c, hsa-mir-6750, hsa-mir-3128, hsa-mir-3655, hsa-mir-582, hsa-mir-1285-1, hsa-mir-4712, hsa-mir-4522, hsa-mir-5010, hsa-mir-7114, hsa-mir-6824, hsa-mir-1322, hsa-mir-3136, hsa-mir-590, hsa-mir-4487, hsa-mir-4657, hsa-mir-877, hsa-mir-6133, hsa-mir-562, hsa-mir-564, hsa-mir-639, hsa-mir-6504, hsa-mir-21, hsa-mir-6081, hsa-mir-1228,
hsa-mir-95, hsa-mir-6776, hsa-mir-3658, hsa-mir-6770-3, hsa-mir-5004, hsa-mir-6889, hsa-mir-6805, hsa-mir-4777, hsa-mir-548ar, hsa-mir-3178, hsa-mir-3909, hsa-mir-7112, hsa-mir-3142, hsa-mir-3180-1, hsa-mir-324, hsa-mir-548h-3, hsa-mir-762, hsa-mir-425, hsa-mir-1178, hsa-mir-3678, hsa-mir-629, hsa-mir-4653, hsa-mir-4316, hsa-mir-1253, hsa-mir-618,
hsa-mir-3163, hsa-mir-1343, hsa-mir-6859-1, hsa-mir-6866, hsa-mir-4498, hsa-mir-1539, hsa-mir-9898, hsa-mir-4705, hsa-mir-146b, hsa-mir-7976, hsa-mir-643, hsa-mir-620, hsa-mir-6849, hsa-mir-5692c-2, hsa-mir-4761, hsa-mir-943, hsa-mir-4800, hsa-mir-548l, hsa-mir-24-1, hsa-mir-4784, hsa-mir-148b, hsa-mir-4310, hsa-mir-6125, hsa-mir-492, hsa-mir-4315-1,
hsa-mir-6793, hsa-mir-4508, hsa-mir-5591, hsa-mir-6797, hsa-mir-4421, hsa-mir-103a-1, hsa-mir-3620, hsa-mir-6741, hsa-mir-3160-1, hsa-mir-623, hsa-mir-1226, hsa-mir-10392, hsa-mir-4724, hsa-mir-664a, hsa-mir-4664, hsa-mir-30b, hsa-mir-942, hsa-mir-6885, hsa-mir-5581, hsa-mir-19a, hsa-let-7g, hsa-mir-4512, hsa-mir-5001, hsa-mir-4256, hsa-mir-3145,
hsa-mir-320b-2, hsa-mir-10399, hsa-mir-3184, hsa-mir-3908, hsa-mir-6775, hsa-mir-6124, hsa-mir-6786, hsa-mir-339, hsa-mir-561, hsa-mir-6780b, hsa-mir-3677, hsa-mir-6733, hsa-mir-7108, hsa-mir-6777, hsa-mir-4691, hsa-mir-4742, hsa-mir-193b, hsa-mir-199b, hsa-mir-5582, hsa-mir-5696, hsa-mir-6834, hsa-mir-1288, hsa-mir-6864, hsa-mir-548aw, hsa-mir-422a,
hsa-mir-1909, hsa-mir-6862-1, hsa-mir-586, hsa-mir-3181, hsa-mir-20a, hsa-mir-6756, hsa-mir-4774, hsa-mir-5094, hsa-mir-6758, hsa-mir-4714, hsa-mir-3127, hsa-mir-661, hsa-mir-3120, hsa-mir-9-3, hsa-mir-4672, hsa-mir-3129, hsa-mir-4496, hsa-mir-12115, hsa-mir-6837, hsa-mir-7703, hsa-mir-7107, hsa-mir-7110, hsa-mir-10397, hsa-mir-922, hsa-mir-181a-2,
hsa-mir-3618, hsa-mir-4517, hsa-mir-658, hsa-mir-5093, hsa-mir-6070, hsa-mir-4786, hsa-mir-7850, hsa-mir-3189, hsa-mir-4716, hsa-mir-25, hsa-mir-6817, hsa-mir-4423, hsa-mir-1204, hsa-mir-3198-1, hsa-mir-8077, hsa-mir-10393, hsa-mir-1234, hsa-mir-933, hsa-mir-421, hsa-mir-607, hsa-mir-375, hsa-mir-1278, hsa-mir-194-2, hsa-mir-4793, hsa-mir-761,
hsa-mir-186, hsa-mir-591, hsa-mir-6755, hsa-mir-6513, hsa-mir-3131, hsa-mir-128-1, hsa-mir-2682, hsa-mir-3179-4, hsa-mir-1200, hsa-mir-638, hsa-mir-16-1, hsa-mir-4515, hsa-mir-3684, hsa-mir-181b-2, hsa-mir-93, hsa-mir-4642, hsa-mir-4467, hsa-mir-634, hsa-mir-4479, hsa-mir-6853, hsa-mir-7-3, hsa-mir-7161, hsa-mir-647, hsa-mir-939, hsa-mir-558,
hsa-mir-2277, hsa-mir-548ak, hsa-mir-16-2, hsa-mir-6511a-1, hsa-mir-6802, hsa-mir-637, hsa-mir-553, hsa-mir-3177, hsa-mir-544b, hsa-mir-5708, hsa-mir-15a, hsa-mir-3688-2, hsa-mir-10398, hsa-mir-1306, hsa-mir-1205, hsa-mir-8085, hsa-mir-103a-2, hsa-mir-6768, hsa-mir-6806, hsa-mir-4804, hsa-mir-593, hsa-mir-6751, hsa-mir-6838, hsa-mir-346, hsa-mir-6799,
hsa-mir-3143, hsa-mir-4511, hsa-mir-635, hsa-mir-4438, hsa-mir-491, hsa-mir-3153, hsa-mir-3157, hsa-mir-140, hsa-mir-12127, hsa-mir-3180-3, hsa-mir-12119, hsa-mir-342, hsa-mir-6796, hsa-mir-628, hsa-mir-6886, hsa-mir-1248, hsa-mir-649, hsa-mir-4452, hsa-mir-937, hsa-mir-5571, hsa-mir-941-5, hsa-mir-4755, hsa-mir-10396a, hsa-mir-611, hsa-mir-5787,
hsa-mir-548a-3, hsa-mir-1237, hsa-mir-6781, hsa-mir-3179-1, hsa-mir-6773, hsa-mir-3130-2, hsa-mir-6729, hsa-mir-1291, hsa-mir-659, hsa-mir-6857, hsa-mir-6850, hsa-mir-1184-1, hsa-mir-548al, hsa-mir-4781, hsa-mir-192, hsa-mir-6506, hsa-mir-4326, hsa-mir-22, hsa-mir-4767, hsa-mir-4677, hsa-mir-2110, hsa-mir-3919, hsa-mir-125b-2, hsa-mir-1469, hsa-mir-941-4,
hsa-mir-1825, hsa-mir-1207, hsa-mir-3174, hsa-mir-4648, hsa-mir-567, hsa-mir-6895, hsa-mir-6514, hsa-mir-137, hsa-mir-1538, hsa-mir-4779, hsa-mir-10525, hsa-mir-2909, hsa-mir-4525, hsa-mir-4659a, hsa-mir-1915, hsa-mir-6783, hsa-mir-6823, hsa-mir-2467, hsa-mir-6782, hsa-mir-8075, hsa-mir-625, hsa-mir-613, hsa-mir-6875, hsa-mir-548at, hsa-mir-3912,
hsa-mir-4695, hsa-mir-4434, hsa-mir-12136, hsa-mir-6778, hsa-mir-454, hsa-mir-4735, hsa-mir-3138, hsa-mir-3134, hsa-mir-4706, hsa-mir-5009, hsa-mir-5191, hsa-mir-6780a, hsa-mir-4745, hsa-mir-17, hsa-mir-603, hsa-mir-3192, hsa-mir-1231, hsa-mir-3611, hsa-mir-1292, hsa-mir-4644, hsa-mir-6882, hsa-mir-4448, hsa-mir-4720, hsa-mir-4688, hsa-mir-301b,
hsa-mir-423, hsa-mir-6859-3, hsa-mir-6884, hsa-mir-1290, hsa-mir-1289-1, hsa-mir-4466, hsa-mir-578, hsa-mir-3150a, hsa-mir-3680-1, hsa-mir-378a, hsa-mir-3944, hsa-mir-4762, hsa-mir-6080, hsa-mir-5687, hsa-mir-4668, hsa-mir-3657, hsa-mir-589, hsa-mir-3659, hsa-mir-6084, hsa-mir-644a, hsa-mir-6825, hsa-mir-6752, hsa-mir-6862-2, hsa-mir-3132, hsa-mir-5000,
hsa-mir-5695, hsa-mir-4651, hsa-mir-6812, hsa-mir-4750, hsa-mir-4765, hsa-mir-33a, hsa-mir-4663, hsa-mir-4289, hsa-mir-3175, hsa-mir-6809, hsa-mir-4751, hsa-mir-3117, hsa-mir-146a, hsa-mir-6767, hsa-mir-3154, hsa-mir-153-1, hsa-mir-4482, hsa-mir-101-1, hsa-mir-326, hsa-mir-1268b, hsa-mir-6832, hsa-mir-614, hsa-mir-10395, hsa-mir-301a, hsa-mir-3942,
hsa-mir-941-3, hsa-mir-6509, hsa-mir-6079, hsa-mir-4753, hsa-mir-4539, hsa-mir-6735, hsa-mir-1227, hsa-mir-5187, hsa-mir-6804, hsa-mir-6753, hsa-mir-5684, hsa-mir-10394, hsa-mir-2681, hsa-mir-6500, hsa-mir-1913, hsa-mir-548n, hsa-mir-6883, hsa-mir-6749, hsa-mir-1302-2, hsa-mir-548s, hsa-mir-6766, hsa-mir-6893, hsa-mir-580, hsa-mir-6842, hsa-mir-4633,
hsa-mir-1203, hsa-mir-12130, hsa-mir-5091, hsa-mir-1303, hsa-mir-3121, hsa-mir-3652, hsa-mir-1537, hsa-mir-3188, hsa-mir-550a-2, hsa-mir-4709, hsa-mir-1236, hsa-mir-6789, hsa-mir-3137, hsa-mir-1286, hsa-mir-15b, hsa-mir-3176, hsa-mir-4738, hsa-mir-1233-1, hsa-mir-548o-2, hsa-mir-941-2, hsa-mir-3692, hsa-mir-6511b-1, hsa-mir-1271, hsa-mir-7706, hsa-mir-554,
hsa-mir-4536-2, hsa-mir-4721, hsa-mir-4263

microRNA set: MXI1
